COQ4 (Saccharomyces cerevisiae): relations recorded in curated interaction databases

COQ4 interacts with COQ3 (IntAct/BioGRID) [PMID 15792955, 17391640, 25631044]; COQ5 (IntAct) [PMID 17391640]; COQ6 (BioGRID) [PMID 25631044]; COQ9 (IntAct/BioGRID) [PMID 17391640, 24406904, 25631044, 28539364]; IMD2 (IntAct) [PMID 16429126]; NAB2 (BioGRID) [PMID 19840948]; ORC1 (BioGRID) [PMID 20595233]; RPL27A (IntAct) [PMID 16429126]; RPL3 (IntAct) [PMID 16429126]; RPS3 (IntAct) [PMID 16429126].
COQ4 is affected by FAD(3-) (IntAct) [PMID 14681455, 24470391]; iron cation (IntAct) [PMID 14681455, 24470391].
COQ4 is in a complex with COQ3 (IntAct) [PMID 14681455, 24470391]; COQ5 (IntAct) [PMID 14681455, 24470391]; COQ6 (IntAct) [PMID 14681455, 24470391]; COQ9 (IntAct) [PMID 14681455, 24470391].